GO term: cell population proliferation
Species: Xenopus tropicalis
Database: Gene Ontology annotations
Description: The multiplication or reproduction of cells, resulting in the expansion of a cell population.
Identifier: GO:0008283
Parent terms: is a cellular process
Child terms with annotated genes: muscle cell proliferation (2); chondrocyte proliferation (1); epithelial cell proliferation (7); myoblast proliferation (1); neural precursor cell proliferation (4); leukocyte proliferation (4); stem cell proliferation (2)
Aspect: biological process
Evidence codes: IBA biological aspect of ancestor; IEA electronic annotation; ISS sequence or structural similarity

Genes annotated directly (6):
- brat1 (BRCA1-associated ATM activator 1): acts upstream of or within, IEA
- igf1 (insulin like growth factor 1): involved in, IBA
- melk (maternal embryonic leucine zipper kinase): acts upstream of or within, ISS
- naa60 (N(alpha)-acetyltransferase 60, NatF catalytic subunit): acts upstream of or within, ISS
- sack1a (scaffolding CK1 anchoring protein A): acts upstream of or within, ISS
- thpo (thrombopoietin): acts upstream of or within, IEA

Further genes annotated to more specific terms (20):
- akna (AT-hook transcription factor)
- bglap (bone gamma-carboxyglutamate protein)
- cd19 (CD19 molecule)
- cd40lg (CD40 ligand (TNF superfamily, member 5, hyper-IgM syndrome))
- cep120 (centrosomal protein 120kDa)
- dct (dopachrome tautomerase)
- dipk2a (divergent protein kinase domain 2A)
- ebi3 (Epstein-Barr virus induced 3)
- hells (helicase, lymphoid specific)
- lbx1 (ladybird homeobox 1)
- LOC116407955 (uncharacterized LOC116407955)
- LOC733566 (oocyte zinc finger protein XlCOF29-like)
- loxl2 (lysyl oxidase like 2)
- megf10 (multiple EGF like domains 10)
- mustn1 (musculoskeletal, embryonic nuclear protein 1)
- prok2 (prokineticin 2)
- rab5c (RAB5C, member RAS oncogene family)
- tek (TEK receptor tyrosine kinase)
- tgfbr1 (transforming growth factor beta receptor I)
- znrf3 (zinc and ring finger 3)
